Organism: Homo sapiens
Source: UniBind robust binding sites (part 6 of 6)
Method: ChIP-seq peaks with a well-placed motif match, within 1000 bases of a transcription start site; from most of the collection's experiments

Genes with a site, most supported first, continued:
CCNG1, ENSG00000254186, AC091820.2, TENM2, ENSG00000253978, WWC1, RARS1, SPDL1, ENSG00000253966, NPM1, FGF18, AC011410.1, FBXW11, ENSG00000288799, UBTD2, SH3PXD2B, DUSP1, ERGIC1, RPL26L1, RPL26L1-AS1, ATP6V0E1, BOD1, CPEB4, NSG2, ENSG00000251670,
MIR4634, DRD1, CPLX2, ENSG00000289731, AC139493.2, ARL10, NOP16, HIGD2A, TSPAN17, AC113391.2, UNC5A, UIMC1, ZNF346, FGFR4, NSD1, RAB24, PRELID1, GRK6, DBN1, ENSG00000248996, PDLIM7, DDX41, TMED9, ENSG00000246596, ENSG00000290968,
LOC728554, HNRNPAB, ENSG00000289390, COL23A1, CLK4, ZNF354A, CCDC86P2, ZFP2, ZNF354C, AC109479.3, RUFY1, HMGB3P22, LTC4S, MGAT4B, SQSTM1, RASGEF1C, MAPK9, MAPK9-DT, GFPT2, ENSG00000280161, LINC00847, HEIH, ZFP62, TRIM7, AC008443.9,
TRIM41, MIR4638, ENSG00000233937, TRIM52, ENSG00000248275, AC008443.8, AC008443.3, ANKRD18FP, AL035696.1, DUSP22, ENSG00000287265, MARK2P18, AL033381.3, ENSG00000289842, FOXQ1, FOXC1, GMDS, GMDS-DT, LINC01600, LINC02521, SERPINB1, SERPINB9, SERPINB6, LINC01011, NQO2,
NQO2-AS1, ENSG00000271361, ENSG00000288612, BPHL, TUBB2A, TUBB2B, PSMG4, SLC22A23, PXDC1, ENSG00000270504, FAM50B, ENSG00000216657, ECI2, ECI2-DT, AL136309.4, CDYL, CDYL-AS1, FARS2-AS1, AL031123.5, AL136361.1, RREB1, AL139095.5, ENSG00000219993, TXNDC5, BLOC1S5,
BLOC1S5-TXNDC5, EEF1E1, LOC105374910, ENSG00000265818, SLC35B3, TFAP2A-AS2, PAK1IP1, C6orf52, TMEM14B, TMEM14B-DT, ENSG00000272162, ELOVL2, ELOVL2-AS1, ENSG00000290062, TMEM170B, AL022724.2, HIVEP1, PHACTR1, GFOD1, RANBP9, MCUR1, ENSG00000285639, ENSG00000234261, JARID2, ENSG00000271888,
JARID2-AS1, 5S_rRNA, DTNBP1, MYLIP, RNU6-1114P, GMPR, CAP2, KIF13A, TPMT, KDM1B, RNU6-263P, RNF144B, AL022726.1, MBOAT1, ENSG00000227803, CDKAL1, AL512380.2, DCDC2, KAAG1, MRS2, GMNN, AL160400.1, TRIM38, H3C1, H1-2,
H4C3, H1-4, ENSG00000291338, H4C4, H2BC8, H2AC8, H3C6, H2AC9P, H4C8, ENSG00000289447, H3C9P, HCG11, HMGN4, ABT1, ZNF322, LINC00240, GUSBP2, ENSG00000287966, ENSG00000290009, ZNF204P, ZNF391, ZNF184, AL021918.5, AL021918.3, H2BC13,
ENSG00000217862, H4C11, H4C12, H4C13, H3C11, ZSCAN16, ENSG00000176933, ZKSCAN4, ZSCAN26, ENSG00000276302, PGBD1, SCAND3, SCAND3-AS1, TRIM27, HCG15, ZNF311, OR2J3, OR2U2P, ENSG00000229281, GABBR1, HLA-F, ENSG00000225864, HLA-F-AS1, ENSG00000227758, ENSG00000273340,
AL645939.5, HLA-H, ENSG00000230521, POLR1H, POLR1HASP, ENSG00000278773, PPP1R11, RNF39, TRIM40, TRIM26, HLA-L, RPP21, ENSG00000229068, HLA-E, PRR3, GNL1, ABCF1, ENSG00000290047, ATAT1, C6orf136, VARS2, C6orf15, PSORS1C1, TCF19, CCHCR1,
ENSG00000229836, HLA-B, ENSG00000271581, MICA, LINC01149, HCP5, ENSG00000233902, MICB, DDX39B, DDX39B-AS1, SNORD84, NFKBIL1, ATP6V1G2, ATP6V1G2-DDX39B, CSNK2B, GPANK1, LY6G5C, ABHD16A, DDAH2, CLIC1, VWA7, VARS1, LSM2, HSPA1A, HSPA1L,
HSPA1B, ENSG00000285565, ENSG00000289829, SNORD48, SNHG32, NEU1, C2, ZBTB12, SKIC2, NELFE, WHR1, DXO, FKBPL, PRRT1, PPT2, PPT2-EGFL8, LOC100507547, ENSG00000285085, RNF5, AGPAT1, GPSM3, ENSG00000225914, HLA-DRB6, TAP2, ENSG00000250264,
PSMB8-AS1, PSMB8, PSMB9, LINC03219, ENSG00000289559, HLA-DMA, ENSG00000248993, SLC39A7, RNY4P10, RXRB, HCG25, ENSG00000289975, VPS52, RPS18, B3GALT4, PFDN6, WDR46, TAPBP, DAXX, KIFC1, PHF1, SYNGAP1, ZBTB9, ENSG00000274259, BAK1,
ITPR3, GRM4, HMGA1, NUDT3, SNRPC, TAF11, ENSG00000187762, TCP11, DEF6, PPARD, FANCE, CLPSL2, CLPS, SLC26A8, KCTD20, PXT1, SRSF3, CPNE5, PI16, MTCH1, TBC1D22B, TMEM217, TMEM217B, CMTR1, MDGA1,
GLO1, SAYSD1, KCNK5, DAAM2, LRFN2, ENSG00000231102, PGC, ENSG00000124593, FRS3, PRICKLE4, USP49, BYSL, MED20, ENSG00000288721, CCND3, TAF8, C6orf132, TRERF1, RPL7L1, GNMT, PPP2R5D, PPP2R5D-DT, KLHDC3, MEA1, CUL7,
PTK7, SRF, CUL9, DNPH1, ABCC10, TJAP1, POLR1C, LRRC73, XPO5, POLH, GTPBP2, AL157371.1, LINC02537, HSP90AB1, SLC35B2, NFKBIE, TMEM151B, AARS2, CDC5L, ENSG00000237530, ENSG00000279076, SUPT3H, ENSG00000271857, CLIC5, ENPP5,
RCAN2-DT, PLA2G7, CD2AP, ENSG00000270761, ENSG00000164393, RPL27AP7, ENSG00000278736, CENPQ, MMUT, GLYATL3, C6orf141, MIR206, ENSG00000225613, PAQR8, TMEM14A, ENSG00000230375, LOC128092246, FBXO9, LOC128031835, ELOVL5, GCLC, KILH, LINC01564, LRRC1, SACK1B,
HMGCLL1, BEND6, KIAA1586, BAG2, ENSG00000226803, PRIM2, SCAT8, ENSG00000220483, COL19A1, LMBRD1, SDHAF4, SMAP1, LINC00472, ENSG00000218732, KCNQ5, ENSG00000285844, ENSG00000232422, KHDC1, ENSG00000290002, DDX43, OOEP, CGAS, MTO1, EEF1A1, ENSG00000229862,
CD109, CD109-AS1, AL356277.2, COL12A1, COX7A2, CDC50A, TMEM30A-DT, ENSG00000237174, SENP6, MYO6, IRAK1BP1, ELOVL4, LOC124901351, TTK, BCKDHB, TENT5A, IBTK, DOP1A, PRSS35, CYB5R4, CEP162, NT5E, SNX14, SNHG5, ENSG00000111850,
GJB7, SLC35A1, ORC3, RARS2, AKIRIN2, RNGTT, ENSG00000280277, ENSG00000289931, PM20D2, PM20D2-AS1, UBE2J1, RRAGD, ANKRD6, LYRM2, MDN1, CASP8AP2, BACH2, ENSG00000260271, MAP3K7, FUT9, FUT9-DT, UFL1, ENSG00000233797, NDUFAF4, POU3F2,
FAXC, PNISR, ENSG00000228506, USP45, TSTD3P, CCNC, ENSG00000216378, HACE1, ENSG00000271099, POPDC3, ENSG00000284999, PRDM1, ATG5, CRYBG1, AL356859.1, RTN4IP1, QRSL1, LINC02532, CD24, OSTM1, RNA5SP212, ENSG00000233511, AFG1L, ENSG00000287044, SESN1,
CEP57L1, RNY3P11, SMPD2, PPIL6, WASF1, CDC40, SLC16A10, FYN, FYN-DT, TUBE1, FAM229B, LINC02541, HS3ST5, DNAJA1P4, ENSG00000218428, ENSG00000285446, TRAPPC3L, RWDD1, ENSG00000289304, RSPH4A, ZUP1, RFX6, DCBLD1, NUS1, ENSG00000289372,
CEP85L, ASF1A, MCM9, AL137009.1, FAM184A, MAN1A1, TBC1D32, LOC124901391, SMPDL3A, ENSG00000285691, NKAIN2, TPD52L1, HDDC2, HEY2, HEY2-AS1, CENPW, RSPO3, RNF146, PTPRK, ENSG00000289190, EEF1DP5, ENSG00000220884, ARHGAP18, ENSG00000289262, MIR548AJ1,
TAAR1, ENSG00000223586, TARID, SLC2A12, LINC03002, HBS1L, LOC124901405, MYB, AL023693.1, LOC124901407, PDE7B, MAP7, MAP7-AS1, PEX7, SLC35D3, IL20RA, PERP, ARFGEF3, NHSL1, LOC124900217, REPS1, ABRACL, CITED2, ENSG00000287820, ENSG00000234147,
ENSG00000286452, ADGRG6, HIVEP2, ENSG00000232618, AL023581.1, PEX3, ADAT2, RNA5SP221, ENSG00000229036, ENSG00000257065, PLAGL1, ENSG00000276680, HYMAI, STX11, UTRN, EPM2A, AL023806.1, FBXO30, EPM2A-DT, RAB32, ADGB, ADGB-DT, AL138916.1, AL359382.2, LOC124901426,
TAB2, GINM1, KATNA1, LOC645967, NUP43, PCMT1, LRP11, RAET1E-AS1, ULBP1, ULBP3, PPP1R14C, AL450344.3, MTHFD1L, ZBTB2, CCDC170, SYNE1, ENSG00000220745, FBXO5, AL080276.2, MTRF1L, OPRM1, TFB1M, AL355297.3, ARID1B, TMEM242,
ENSG00000271040, ZDHHC14, AL117344.2, SNX9, AL391863.2, SERAC1, GTF2H5, DYNLT1, SYTL3, EZR, EZR-AS1, LINC02901, WTAP, IGF2R, AL162582.1, SLC22A3, LPAL2, LOC112267969, AL139393.2, PACRG, PRKN, QKI, ENSG00000270419, HNRNPA1P49, SFT2D1,
LOC100289495, RPS6KA2, RNASET2, ENSG00000249141, MIR3939, CEP43, Z94721.1, ENSG00000272980, Z94721.3, UNC93A, LINC02538, ENSG00000289838, AFDN, LINC01558, KIF25, ENSG00000234647, AL138918.1, SMOC2, AL136129.1, ENSG00000226445, C6orf120, ENSG00000285733, LINC00574, AL603783.1, LOC102724511,
LOC105378153, DLL1, PSMB1, PDCD2, FAM157D, LINC03014, LINC03015, FAM20C, PDGFA-DT, PRKAR1B-AS2, COX19, AC073957.1, GPER1, ZFAND2A, ZFAND2A-DT, INTS1, MAFK, PSMG3, PSMG3-AS1, ELFN1, AC074389.3, MRM2, SNX8, EIF3B, BRAT1,
IQCE, SDK1, AC072054.1, RADIL, RNF216P1, WIPI2, AC092171.4, ENSG00000273084, LINC02983, FBXL18, ACTB, RNF216, CCZ1, AIMP2, PMS2, EIF2AK1, AC004895.1, CYTH3, FAM220A, SMIM10L3, DAGLB, KDELR2, ZDHHC4, INTS15, LOC124901582,
ZNF12, ENSG00000290835, CCZ1B, C1GALT1, RPA3, UMAD1, ENSG00000283549, ENSG00000233108, ICA1, ENSG00000229970, ENSG00000244239, PHF14, TMEM106B, AC005019.2, ETV1, CRPPA, TSPAN13, AGR2, AHR, LOC101927609, ENSG00000283321, LINC02889, SNX13, ENSG00000279048, AC003986.2,
POLR1F, ITGB8, ITGB8-AS1, ENSG00000223866, SP4, ENSG00000290069, CDCA7L, RAPGEF5, AC002480.2, TOMM7, ENSG00000286703, HYCC1, NUP42, MALSU1, TRA2A, ENSG00000234800, PALS2, OSBPL3, LINC03007, NFE2L3, CBX3, HNRNPA2B1, SNX10, SKAP2, HOXA1,
HOTAIRM1, ENSG00000276528, HOXA5, HOXA-AS3, HOXA9, ENSG00000277966, ENSG00000278020, ENSG00000278592, HOXA13, ENSG00000243766, ENSG00000276609, ENSG00000236569, HIBADH, AC004549.1, JAZF1, ENSG00000234336, CPVL-AS1, CPVL, CHN2, AC004593.2, MIR550A3, SCRN1, PLEKHA8, MIR550A1, MIR550B1,
NOD1, GGCT, INMT, INMT-MINDY4, AC018637.1, KBTBD2, RP9P, FKBP9, NT5C3A, BBS9, RP9, ENSG00000228015, AC009262.1, DPY19L2P1, LINC03013, SEPTIN7, EEPD1, MATCAP2, ANLN, AOAH, STARD3NL, TRGV11, ENSG00000231916, AMPH, VPS41,
YAE1-DT, YAE1, RALA, AC004837.4, ENSG00000188185, LINC01449, GLI3, ENSG00000290065, C7orf25, COA1, BLVRA, URGCP, URGCP-MRPS24, UBE2D4, DBNL, ENSG00000288746, PGAM2, MIR6838, POLD2, CAMK2B, ENSG00000279853, NUDCD3, TMED4, AC004938.2, OGDH,
PPIA, PURB, AC004854.2, SNHG15, ADCY1, ENSG00000290107, SEPTIN7P2, ENSG00000291208, IGFBP1, IGFBP3, LINC03211, TNS3, C7orf57, UPP1, ENSG00000285536, IKZF1, DDC-AS1, GRB10, COBL, SEC61G, SEC61G-DT, EGFR, ENSG00000280890, LANCL2, MRPS17,
NIPSNAP2, CCT6A, PSPH, SUMF2, CHCHD2, ENSG00000233918, ZNF736, ENSG00000224669, ZNF107, BNIP3P11, ZNF138, ZNF273, ERV3-1, ENSG00000239985, CCT6A3P, INTS4P1, CCT6P1, LINC03006, CCT6A2P, ENSG00000272693, GUSB, ASL, TPST1, LINC00174, LINC03011,
ENSG00000179342, RABGEF1P1, KCTD7, ENSG00000284461, ENSG00000289015, ENSG00000289177, GTF2IRD1P1, SBDS, CT66, TYW1B, SBDSP1, PMS2P7, STAG3L3, NSUN5, TBL2, MLXIPL, BUD23, DNAJC30, CLDN3, CLDN4, METTL27, LAT2, GTF2IRD1, ENSG00000279005, GTF2I,
ENSG00000277072, ENSG00000289346, ENSG00000290833, RCC1L, PMS2P2, STAG3L1, STYXL1, MDH2, SRRM3, ENSG00000289059, YWHAG, POMZP3, CCDC146, ENSG00000214439, ENSG00000291121, ENSG00000237620, RSBN1L, APTR, ENSG00000232756, SEMA3C, ENSG00000279326, AC005008.2, CACNA2D1, SEMA3D, ELAPOR2,
DMTF1, DMTF1-AS1, TMEM243, CROT, TP53TG1, ENSG00000273623, ENSG00000276185, RUNDC3B, DBF4, SLC25A40, ADAM22, AC002064.2, CDK14, AC002456.1, FZD1, LINC02932, MTERF1, LOC112267986, LRRD1, TMBIM7P, PEX1, RBM48, CDK6, ENSG00000219807, PPP1R9A,
PON1, PON2, LOC107986822, PDK4, ENSG00000231170, SLC25A13, ENSG00000284627, CCZ1P1, ENSG00000284707, TECPR1, BAIAP2L1, TRRAP, SMURF1, KPNA7, ARPC1B, ZNF789, ZNF394, ZKSCAN5, ZSCAN25, ENSG00000224448, CYP3A43, TRIM4, AZGP1, ZKSCAN1, ZSCAN21,
MCM7, AP4M1, MBLAC1, AC073842.2, LAMTOR4, ENSG00000288976, TRAPPC14, STAG3, GPC2, CASTOR3P, PMS2P1, ENSG00000272752, ENSG00000290682, PPP1R35, PPP1R35-AS1, AC092849.2, NYAP1, AC092849.3, PCOLCE-AS1, SLC12A9, SLC12A9-AS1, TRIP6, MIR6875, UFSP1, TRIM56,
AP1S1, VGF, PLOD3, ZNHIT1, ENSG00000232445, IFT22, CUX1, SH2B2, PRKRIP1, ORAI2, ALKBH4, LRWD1, MIR5090, FAM185A, AC105052.5, ENSG00000236848, ENSG00000289956, DPY19L2P2, PMPCB, SLC26A5, SLC26A5-AS1, ORC5, ENSG00000271482, SRPK2, ENSG00000242154,
PUS7, EFCAB10, ATXN7L1, CCDC71L, AC004917.1, HBP1, BCAP29, AC004839.2, DLD, LAMB1, LAMB4, NRCAM, PNPLA8, DNAJB9, THAP5, RNA5SP237, DOCK4, ZNF277, IFRD1, LOC128031837, ENSG00000288640, TMEM168, SMIM30, ENSG00000289630, TES,
ENSG00000279086, LOC102724434, CAV1, CAPZA2, ENSG00000004866, ST7-OT4, ENSG00000275359, ENSG00000277583, CTTNBP2, LSM8, ING3, RNA5SP240, CPED1, CADPS2, IQUB, NDUFA5, WASL, WASL-DT, HYAL4, GPR37, GRM8, ZNF800, ARF5, SND1, ENSG00000240790,
LRRC4, PRRT4, METTL2B, ENSG00000242588, ENSG00000273270, CCDC136, ATP6V1F, FLNC-AS1, IRF5, TNPO3, TPI1P2, ENSG00000242162, TSPAN33, AHCYL2, STRIP2, SMKR1, NRF1, AC078846.1, MIR182, LOC105375501, MIR96, UBE2H, ENSG00000244036, TMEM209, SSMEM1,
CEP41, MEST, COPG2, AC234644.2, KLF14, PODXL, RPS14P10, ENSG00000236281, PLXNA4, EXOC4, LRGUK, AKR1B1, AGBL3, CYREN, AC083862.3, NUP205, ENSG00000271414, MTPN, PTN, CREB3L2, LOC100128052, TRIM24, SVOPL, RNU6-1272P, KIAA1549,
IFT56, FMC1, FMC1-LUC7L2, KLRG2, TBXAS1, HIPK2, SLC37A3, MKRN1, DENND2A, ENSG00000285904, ADCK2, BRAF, AGK, AGK-DT, AC004918.4, DENND11, SSBP1, WEE2-AS1, TAS2R38, TRBV7-3, CASP2, ENSG00000231840, FAM131B, ZYX, FAM131B-AS2,
EPHA1, LOC154761, TCAF1, ENSG00000213209, CUL1, AC005229.4, EZH2, ENSG00000286171, AC073140.2, RNY1, GHET1, PDIA4, ZNF786, ZNF398, ZNF425, RN7SL521P, ENSG00000239719, ZNF282, ZNF212, ZNF783, LOC155060, AC073314.1, ZNF777, ZNF746, ZNF767P,
KRABD3, ZNF467, ACTR3C, LRRC61, ENSG00000188707, LOC728743, AOC1, ENSG00000289052, KCNH2, ABCB8, AC010973.1, AC010973.2, GBX1, ABCF2, ABCF2-H2BK1, SMARCD3, AC005486.1, NUB1, RHEB, PRKAG2, ENSG00000290095, ENSG00000239911, GALNT11, KMT2C, XRCC2,
ENSG00000214106, PAXIP1, PAXIP1-DT, HTR5A, EN2, EN2-DT, RBM33, RBM33-DT, AC009403.2, LOC389602, RNF32, RNF32-DT, NOM1, MNX1, ENSG00000243479, UBE3C, DNAJB6, AC006372.2, MIR153-2, ENSG00000289418, PTPRN2, NCAPG2, DYNC2I1, AC004863.1, ZNF596,
ENSG00000223508, AC004908.2, ENSG00000288985, FBXO25, ERICH1, AF067845.5, DLGAP2-AS1, CLN8, CLN8-AS1, KBTBD11-OT1, ARHGEF10, AC019257.9, AGPAT5, ENSG00000249898, GS1-24F4.2, XKR5, PRAG1, LINC02950, ENSG00000254091, TNKS, MSRA, ENSG00000260093, AC034111.2, ENSG00000253695, PINX1,
LOC101929269, MTMR9, AF131216.4, TDH-AS1, NEIL2, FDFT1, AC069185.1, CTSB, ENSG00000255144, FAM86B1, AC145124.1, LOC729732, ENSG00000284613, LONRF1, TRMT9B, TUSC3, MTMR7, PCM1, ASAH1, ENSG00000245281, PSD3-AS1, PSD3, CSGALNACT1-AS1, XPO7, FHIP2B,
HR, HRURF, LGI3, BMP1, POLR3D, MIR320A, SLC39A14, PPP3CC, SORBS3, PDLIM2, CCAR2, BIN3, AC105046.2, TNFRSF10B, CHMP7, NEFM, AC107373.3, DOCK5, ENSG00000287185, KCTD9, CDCA2, ENSG00000253100, EBF2, BNIP3L, DPYSL2,
CLU, ESCO2, RNU6-1276P, PBK, LOC100130612, ELP3, ZNF395, FZD3, EXTL3, EXTL3-AS1, INTS9, HMBOX1, KIF13B, ENSG00000288735, DUSP4, ENSG00000285601, LOC107986935, SARAF, AC044849.1, GTF2E2, WRN, PURG, TTI2, SNORD13, RNF122,
ERLIN2, LOC102723701, PLPBP, BRF2, EIF4EBP1, ASH2L, DDHD2, AC084024.4, NSD3, AC087623.2, LETM2, FGFR1, AC069120.1, ENSG00000289104, TACC1, PLEKHA2, HTRA4, ADAM9, TM2D2, ADAM32, AC104393.1, GOLGA7, GINS4, GPAT4, ENSG00000253133,
KAT6A, AP3M2, AC103724.3, IKBKB, IKBKB-DT, SLC20A2, SMIM19, RNF170, HOOK3, MIR4469, HGSNAT, ENSG00000254348, SPIDR, UBE2V2, ENSG00000289275, ENSG00000253455, ENSG00000253702, SNTG1, PCMTD1, ENSG00000228801, AC064807.3, ST18, ENSG00000254687, LINC02984, ATP6V1H,
LYPLA1, MRPL15, RP1, SBF1P1, TGS1, TMEM68, AC018607.1, RPS20, SNORD54, ENSG00000253603, BPNT2, LINC01606, FAM110B, UBXN2B, NSMAF, RNA5SP267, AC087664.1, ENSG00000253879, SLC2A13P1, CA8, RAB2A, ENSG00000251396, CHD7, CLVS1, NKAIN3,
ENSG00000285971, GGH, TTPA, YTHDF3, ENSG00000270673, LINC01414, LOC105375878, ARMC1, MTFR1, PDE7A, ENSG00000272192, DNAJC5B, AC084082.1, RRS1, RRS1-DT, VCPIP1, C8orf44-SGK3, SGK3, ENSG00000245910, PPP1R42, CSPP1, COPS5, ARFGEF1, ARFGEF1-DT, SLCO5A1,
SLCO5A1-AS1, ENSG00000213003, TRAM1, LACTB2-AS1, EYA1, KCNB2, ENSG00000253784, TERF1, RDH10, RPL7, RDH10-AS1, ELOC, JPH1, GDAP1, MIR2052HG, CRISPLD1, CASC9, LOC102724858, PEX2, ENSG00000288756, PKIA, ZC2HC1A, ENSG00000286675, IL7, ENSG00000285744,
HEY1, LINC01607, MRPS28, LOC124900264, RNU6-1213P, ZBTB10, AC009812.1, RPSAP47, PAG1, FABP5, ENSG00000254027, ENSG00000290914, IMPA1, E2F5, AC011773.1, ENSG00000260493, RBIS, CA13, ENSG00000258256, CA2, ENSG00000253549, WWP1, WWP1-AS1, RMDN1, CPNE3,
MMP16, ENSG00000253553, RIPK2, PARAIL, NBN, PIP4P2, FLJ46284, TRIQK, LINC02906, TMEM67, AC084346.1, GEM, RAD54B, VIRMA, VIRMA-DT, ESRP1, CCNE2, AC068189.1, PLEKHF2, LINC01298, GDF6, MTERF3, SDC2, CPQ, TSPYL5,
MTDH, AP002982.2, MATN2, RPL30, ENSG00000288752, POP1, RIDA, KCNS2, STK3, ENSG00000253912, FBXO43, SPAG1, RNF19A, GAPDHP62, PABPC1, SLEAR, ZNF706, UBR5, KLF10, ATP6V1C1, AP003550.1, SLC25A32, DCAF13, ENSG00000253477, OXR1,
ENSG00000253582, AC025508.1, AC087620.1, EIF3E, NUDCD1, ENY2, AC024996.1, TRPS1, AARD, SAMD12, ENSG00000281641, CCN3, ENPP2, DSCC1, ENSG00000245330, AC091563.1, ZHX2, ENSG00000272384, AC104316.2, TBC1D31, SACK1A, ENSG00000253258, SACK1A-AS1, ZHX1, ATAD2,
FBXO32, FAM91A1, LOC101927588, ENSG00000237586, TMEM65, LINC00964, LOC105375743, NSMCE2, WASHC5, TRIB1, LRATD2, MIR1204, ENSG00000278324, MIR1205, MIR1208, CYRIB, ENSG00000253720, AC131568.1, LOC124902027, LOC124902026, ASAP1, EFR3A, DNAAF11, PHF20L1, SLA,
NDRG1, RPL32P20, ENSG00000283197, ENSG00000289050, ZFAT, KHDRBS3, AC040914.1, TRAPPC9, CHRAC1, DENND3, DENND3-AS1, LOC124902031, TSNARE1, AC134682.1, ARC, PSCA, THEM6, LNCOC1, AC108002.1, ENSG00000253196, SLURP2, LYNX1, LYNX1-SLURP2, LY6E, ENSG00000247317,
ENSG00000291308, MINCR, ZNF696, ENSG00000272172, RHPN1, RHPN1-AS1, MAFA, ZC3H3, RN7SKP175, AC067930.8, GSDMD, LOC100310756, ENSG00000255050, EEF1D, TIGD5, GFUS, ENSG00000181135, AC105219.2, SACK1H, IQANK1, MIR4664, ENSG00000254973, SCRIB, PUF60, ENSG00000287222,
EPPK1, AC109322.2, PARP10, GRINA, OPLAH, CYC1, MAF1, WDR97, HGH1, MIR7112, HSF1, BOP1, AC233992.1, SCRT1, CATSPERQ, ENSG00000271698, ADCK5, CPSF1, AC233992.3, TONSL, GPT, AC084125.4, RECQL4, LRRC14, LRRC24,
C8orf82, ARHGAP39, ZNF251, RN7SL395P, RPL8, MIR6850, ZNF517, ZNF7, AF235103.3, ZNF250, ZNF16, ZNF252P-AS1, ZNF252P, ENSG00000255530, DOCK8, DOCK8-AS1, AL161725.2, KANK1, RNU6-1327P, DMRT2, RN7SL592P, VLDLR, VLDLR-AS1, PUM3, ENSG00000289552,
RFX3, ENSG00000232104, ENSG00000288963, SLC1A1, SPATA6L, CDC37L1, CDC37L1-DT, AK3, AL353151.2, RCL1, ENSG00000220937, MTND6P5, RIC1, INCR1, ERMP1, BRD10, MIR4665, RANBP6, UHRF2, GLDC, MAHAC, LINC02851, KDM4C, LURAP1L-AS1, ENSG00000214121,
LOC100130801, LINC01235, ATP5PDP3, TTC39B, ENSG00000278754, CCDC171, CNTLN, HAUS6, DENND4C, RPS6, ACER2, AL391834.3, AL591222.1, MLLT3, FOCAD, FOCAD-AS1, KLHL9, AL353732.1, CAAP1, MOB3B, ENSG00000285103, C9orf72, ACO1, RIGI, TZMP1,
NDUFB6, ENSG00000236796, APTX, DNAJA1, SMU1, SPINK4, CHMP5, BAG1, NFX1, AQP3, NOL6, ANKRD18B, PTENP1, PTENP1-AS, PRSS3, DCAF12, ENSG00000279336, NUDT2, KIF24, RN7SKP24, ENHO, RPP25L, SIGMAR1, ENSG00000257198, ENSG00000290768,
PHF24, VCP, FANCG, PIGO, PIGO-AS1, ATOSB, RUSC2, ENSG00000227852, CCDC107, RMRP, TPM2, CREB3, MIR6853, GBA2, TMEM8B, HINT2, OR13E1P, HRCT1, SPAAR, RECK, GLIPR2, CLTA, GNE, RNF38, MELK,
LOC105376030, PAX5, AL512604.3, EBLN3P, ZCCHC7, LOC105376034, GRHPR, POLR1E, FBXO10, TOMM5, ENSG00000256966, EXOSC3, SLC25A51, ALDH1B1, IGFBPL1, ENSG00000180071, ENSG00000204860, ENSG00000229273, GLIDR, FRG1HP, MIR4477A, LOC107984035, ENSG00000278077, ENSG00000288225, ENSG00000184523,
AL512625.2, FRG1JP, ENSG00000229156, ENSG00000289725, ZNG1E, ENSG00000290971, PIP5K1B, APBA1, AL162412.1, SMC5, ENSG00000268364, TRPM3, CEMIP2, LOC100133316, C9orf40, ENSG00000203321, NMRK1, OSTF1, PCSK5, GCNT1, PRUNE2, VPS13A, VPS13A-AS1, GNAQ, ASS1P3,
CEP78, ENSG00000289440, RPS20P25, ENSG00000278988, FRMD3-AS1, IDNK, GKAP1, LOC124900638, QNG1, NTRK2, AL353743.2, KIF27P2, ENSG00000213711, NAA35, ENSG00000270688, TUT7, GAS1, ENSG00000288903, LOC105376127, DAPK1, LOC124902204, ENSG00000227638, NXNL2, LINC02843, S1PR3,
CKS2, GADD45G, LINC01508, SYK, AUH, NFIL3, PAICSP2, ENSG00000236717, IARS1, BICD2, ANKRD19P, LOC101929748, ENSG00000288271, ZNF484, FGD3, SUSD3, CARD19, LOC101927993, NINJ1, WNK2, FAM120A, FAM120AOS, ENSG00000289031, MIRLET7A1HG, ZNF169,
LINC02603, SLC71A2, ENSG00000286850, FBP1, AL161729.2, ERCC6L2-AS1, ERCC6L2, RNU6-1160P, ZNF367, HABP4, PRXL2C, SLC71A3P, CTSV, TDRD7, AL512590.3, TMOD1, XPA, FOXE1, PTCSC2, TRMO, AL499604.1, NANS, TRIM14, ANKS6, COL15A1,
ENSG00000270412, TGFBR1, SEC61B, ALG2, STX17, ENSG00000255145, ERP44, INVS, TEX10, MSANTD3, PLPPR1, ZNF189, MRPL50, ENSG00000230418, SMC2, NIPSNAP3A, AL359182.1, SLC44A1, FSD1L, FKTN, FKTN-AS1, TMEM38B, ENSG00000226535, RAD23B, KLF4,
ENSG00000289987, RNA5SP293, ELP1, ABITRAM, PTPN3, LPAR1, ECPAS, ZNF483, PTGR1, LRRC37A5P, GNG10, ENSG00000259953, SUSD1, ENSG00000225513, RN7SL57P, PTBP3, KIAA1958, ENSG00000230185, FAM225A, BSPRY, HDHD3, ALAD, ENSG00000237073, ENSG00000282897, ENSG00000227482,
AMBP, AKNA, AL138895.1, ATP6V1G1, TMEM268, ENSG00000274919, TNFSF8, TRIM32, ASTN2, MEGF9, FBXW2, B3GALT9, PSMD5, PHF19, TRAF1, GSN, STOM, LOC102723324, GGTA1, MIR4478, NDUFA8, MORN5, OR1L3, PDCL, RC3H2,
ZBTB26, RABGAP1, ENSG00000286718, STRBP, DENND1A, LHX2, WDR38, GOLGA1, GAPVD1, RN7SL30P, MAPKAP1, PBX3, ENSG00000229582, RALGPS1, SLC2A8, ZNF79, LRSAM1, RPL12, CFAP157, TTC16, PTRH1, TOR2A, SH2D3C, FPGS, ST6GALNAC6,
ST6GALNAC6-1, PIP5KL1, SLC25A25, ENSG00000234771, LCN2, CIZ1, DNM1, GOLGA2, SWI5, TRUB2, COQ4, SLC27A4, URM1, CERCAM, GLE1, SPTAN1, LOC101929270, DYNC2I2, SET, PKN3, ZDHHC12, ENSG00000223478, ZER1, SPOUT1, LRRC8A,
KYAT1, SH3GLB2, MIGA2, CRAT, PTPA, AL161785.2, ENSG00000204055, ENSG00000179082, LINC01503, AL353803.4, LOC124900275, C9orf50, UBE2V1P4, TOR1A, ENSG00000288956, FNBP1, HMCN2, ASS1, ENSG00000289933, FUBP3, EXOSC2, LOC128092248, AIF1L, NUP214, FAM78A,
ENSG00000230289, RAPGEF1, MED27, BARHL1, GTF3C4, DDX31, AK8, SPACA9, TSC1, GFI1B, MIR548AW, RALGDS, SURF6, SURF1, SURF2, SURF4, STKLD1, REXO4, CACFD1, SLC2A6, FAM163B, SARDH, BRD3OS, LOC100130548, BRD3,
WDR5, ENSG00000273249, RNU6ATAC, OLFM1, PPP1R26, MRPS2, PIERCE1, KCNT1, ENSG00000238058, NACC2, LOC107987142, QSOX2, DNLZ, CARD9, ENSG00000289701, SNAPC4, PMPCA, ENTR1, INPP5E, NOTCH1, NALT1, MIR4674, EGFL7, SNHG7, LCN8,
TMEM141, ENSG00000272896, ENSG00000272679, ENSG00000273066, RABL6, MIR4292, AJM1, PHPT1, ENSG00000288873, TRAF2, MIR4479, ABCA2, NPDC1, ENTPD2, SAPCD2, UAP1L1, MAN1B1, MAN1B1-DT, TMEM210, ENSG00000261793, SSNA1, ANAPC2, TUBB4B, ENTPD8, NSMF,
MRPL41, ZMYND19, ARRDC1, ENSG00000283411, CACNA1B-AS2, ENSG00000290588, MT-TF, MT-RNR1, MT-ND2, MT-CO1, MT-TI, MT-TQ, MT-TM, MT-TW, MT-TA, MT-TN, MT-TC, MT-TY, MT-CO2, MT-ATP6, MT-TS1, MT-TD, MT-TK, MT-ATP8, MT-CO3,
PLCXD1, GTPBP6, PPP2R3B, AL732314.6, AL732314.4, CRLF2, SLC25A6, ENSG00000169093, AKAP17A, ENSG00000169084, ZBED1, CD99P1, MIR6089, LINC03112, XG, PRKX, HADHBP1, ANOS1, WWC3, RNU6-800P, HCCS, HCCS-DT, MSL3, ENSG00000282840, PRPS2,
ATXN3L, TCEANC, GPM6B, GEMIN8, MOSPD2, FANCB, ASB9, CLTRN, ENSG00000285602, ZRSR2, CTPS2, TXLNG, RBBP7, LOC101928389, SCML1, RAI2, PPEF1, PHKA2, ENSG00000286724, MAP3K15, SH3KBP1, BCLAF3, RPS6KA3, BX088723.1, SMS,
PHEX, ENSG00000289084, PRDX4, ACOT9, SAT1, SAT1-DT, LOC127933115, CXorf58, APOO, KLHL15, PDK3, ENSG00000233403, XK, RPGR, MID1IP1, AF241728.2, MIR1587, ATP6AP2, MED14, ENSG00000234636, CASK, ENSG00000228780, MAOA, KDM6A, ENSG00000231566,
KRABD4, ZNF674-AS1, ZNF674, RP2, NDUFB11, RBM10, UBA1, USP11, ZNF41, ARAF, ENSG00000289890, TIMP1, SYN1, ENSG00000283743, FTSJ1, PORCN, PORCN-DT, WDR13, SUV39H1, AC231533.1, HDAC6, PQBP1, TIMM17B, PIM2, ENSG00000279155,
OTUD5, GRIPAP1, TFE3, CCDC120, PRAF2, GPKOW, PLP2, PRICKLE3, CCDC22, PPP1R3F, DGKK, AC233976.2, ENSG00000196395, FAM156A, KANTR, AL591212.1, SMC1A, RIBC1, HUWE1, PHF8, FAM120C, GNL3L, MAGED2, VCF2, ENSG00000229594,
RRAGB, ENSG00000227486, UBQLN2, SPIN3, SPIN2B, AL022157.1, FAAH2, SPIN4, LOC128031833, AMER1, AL356317.2, OPHN1, AL158069.1, AL158141.1, IGBP1, DLG3, DLG3-AS1, TAF1, OGT, NHSL2, RTL5, HDAC8, ENSG00000285547, PHKA1, RLIM,
NEXMIF, ENSG00000215105, ATP7A, ENSG00000248503, HDX, ZNF711, SATL1, DIAPH2, ENSG00000229946, PCDH19, SYTL4, CSTF2, ENSG00000239345, NOX1, HNRNPA1P27, CENPI, TIMM8A, BTK, RPL36A, RPL36A-HNRNPH2, BEX5, ARMCX5, ARMCX5-GPRASP2, GPRASP2, BEX3,
TCEAL3, TCEAL1, TMSB15B, ENSG00000231728, ENSG00000288597, SLC25A53, FAM199X, TBC1D8B, CLDN2, MORC4, RBM41, FRMPD3, TSC22D3, MID2, PSMD10, ATG4A, ACSL4, ENSG00000289365, TMEM164, MIR3978, AMMECR1, ALG13, ENSG00000271421, LHFPL1, AMOT,
PLS3, PLS3-AS1, DANT2, IL13RA1, LONRF3, ENSG00000227864, PGRMC1, SLC25A43, SLC25A5, STEEP1, UBE2A, SEPTIN6, ENSG00000279601, SOWAHD, RNF113A, NDUFA1, NKAP, ENSG00000282933, RHOXF1P1, ENSG00000101883, NKAPP1, LAMP2, GLUD2, THOC2, XIAP,
ENSG00000237025, STAG2, ENSG00000232412, SMARCA1, APLN, UTP14A, ENSG00000235189, BCORL1, ELF4, AIFM1, AL139234.1, SLC25A14, RBMX2, ENOX2, FIRRE, FRMD7, RAP2C, RAP2C-AS1, MBNL3, HS6ST2, GPC4, GPC3-AS1, GPC3, CCDC160, PHF6,
HPRT1, MIR450A1, MIR450A2, MIR542, MIR450B, LINC00629, PABIR3, PABIR2, RNU6-616P, RTL8B, RTL8C, RTL8A, SMIM10L2B, ZNF449, ZNF75D, SMIM10L2A, INTS6L, INTS6L-AS1, MMGT1, SLC9A6, FHL1, MAP7D3, HTATSF1, ARHGEF6, RBMX,
SNORD61, ENSG00000291054, ZIC3, FGF13, FGF13-AS1, HAPSTR2, LINC00632, LDOC1, SPANXA2-OT1, RNA5SP516, SLITRK4, AFF2, AC002368.1, IDS, EOLA1-DT, TMEM185A, EOLA2, EOLA2-DT, MAMLD1, MTMR1, CD99L2, HMGB3, ZNF185, TREX2, HAUS7,
ENSG00000260081, CCNQ, BCAP31, ENSG00000232725, SRPK3, IDH3G, SSR4, NAA10, HCFC1, IRAK1, MIR718, MECP2, FLNA, AC245140.3, EMD, DNASE1L1, TAFAZZIN, ATP6AP1, ATP6AP1-DT, GDI1, FAM50A, UBL4A, FAM3A, IKBKG, G6PD,
ENSG00000232155, GAB3, MPP1, ENSG00000224069, FUNDC2, CMC4, BRCC3, MTCP1, VBP1, VAMP7

Transcription factor: RUNX2 (RUNX family transcription factor 2)
